Organism: Homo sapiens
Source: Harmonizome dataset HPO Gene-Disease Associations
Set type: phenotype
Association: gene-phenotype associations by mapping disease genes to disease phenotypes
Measurement: association by data aggregation

Genes (19):
ABCA1, ABCA12, ABHD5, ALOX12B, DDB2, DHODH, ERCC2, ERCC6, ITGA6, ITGB4, KDM6A, KMT2D, MBTPS2, NIPAL4, POLH, SAT1, TGM1, XPA, XPC

Set: ectropion
Link: http://compbio.charite.de/hpoweb/showterm?id=HP:0000656
